negative regulation of protein localization to nucleus
Mus musculus, Gene Ontology annotations

Any process that stops, prevents or reduces the frequency, rate or extent of protein localization to nucleus.

Identifier: GO:1900181
Synonyms: down regulation of protein localisation to nucleus; down regulation of protein localization in cell nucleus; down regulation of protein localization in nucleus; down regulation of protein localization to nucleus; down-regulation of protein localisation to nucleus; down-regulation of protein localization in cell nucleus
Parent terms: is a regulation of protein localization to nucleus; is a negative regulation of protein localization
Regulates: negatively regulates protein localization to nucleus
Child terms with annotated genes: negative regulation of protein import into nucleus (22); negative regulation of protein localization to nucleolus (3)
Aspect: biological process
Evidence codes: IBA biological aspect of ancestor; IDA direct assay; IEA electronic annotation; IMP mutant phenotype; ISO sequence orthology; ISS sequence or structural similarity

Genes annotated directly (23):
- Sin3a (SIN3 transcription regulator family member A): involved in, IEA; ISO
- Ywhaz (tyrosine 3-monooxygenase/tryptophan 5-monooxygenase activation protein, zeta polypeptide): acts upstream of or within, ISO | involved in, IEA; ISO
- Dclk1 (doublecortin-like kinase 1): acts upstream of or within, IDA (negatively regulates protein localization to nucleus) PMID:16684769 | involved in, IEA
- Trim29 (tripartite motif-containing 29): acts upstream of or within, IDA PMID:20368352
- Dclk3 (doublecortin-like kinase 3): acts upstream of or within, IDA (negatively regulates protein localization to nucleus) PMID:16684769
- Mark3 (MAP/microtubule affinity regulating kinase 3): involved in, ISS; ISO
- Gsk3b (glycogen synthase kinase 3 beta): involved in, ISO
- Lzts2 (leucine zipper, putative tumor suppressor 2): acts upstream of or within, IMP PMID:23275340
- Sirt1 (sirtuin 1): involved in, ISO
- Lats1 (large tumor suppressor): involved in, IMP PMID:21145499; IEA; ISO
- Maged1 (MAGE family member D1): acts upstream of or within, IDA (negatively regulates protein localization to nucleus) PMID:17488777
- Mfhas1 (malignant fibrous histiocytoma amplified sequence 1): involved in, ISS; IEA; ISO
- Ilrun (inflammation and lipid regulator with UBA-like and NBR1-like domains): involved in, ISS; IBA; IEA; ISO
- Mtor (mechanistic target of rapamycin kinase): acts upstream of or within, ISO | involved in, ISS; IEA; ISO
- Ctnna1 (catenin alpha 1): involved in, IMP PMID:21145499
- Cldn18 (claudin 18): acts upstream of or within, IDA (negatively regulates protein localization to nucleus) PMID:22437732 | involved in, IMP PMID:29400695
- Fbxo4 (F-box protein 4): acts upstream of or within, IMP PMID:21911473
- Lats2 (large tumor suppressor 2): involved in, IMP PMID:21145499; IEA
- App (amyloid beta precursor protein): involved in, ISO
- Trim40 (tripartite motif-containing 40): involved in, IEA; ISO
- Dclk2 (doublecortin-like kinase 2): acts upstream of or within, IDA (negatively regulates protein localization to nucleus) PMID:16684769 | involved in, IEA
- Tmem98 (transmembrane protein 98): involved in, IDA PMID:30249802
- Otud7b (OTU domain containing 7B): involved in, IEA; ISO

Genes annotated directly: acts upstream of or within, ISO (9):
- Flcn (folliculin)
- Fnip1 (folliculin interacting protein 1)
- Igtp (interferon gamma induced GTPase)
- Irgm1 (immunity-related GTPase family M member 1)
- Irgm2 (immunity-related GTPase family M member 2)
- Mcoln1 (mucolipin 1)
- Ppp3cb (protein phosphatase 3, catalytic subunit, beta isoform)
- Prkaa1 (protein kinase, AMP-activated, alpha 1 catalytic subunit)
- Rragc (Ras-related GTP binding C)

Further genes annotated to more specific terms (25):
- Akap1 (A kinase anchor protein 1)
- Angpt1 (angiopoietin 1)
- Apod (apolipoprotein D)
- Cabp1 (calcium binding protein 1)
- Cd36 (CD36 molecule)
- Cdkn2a (cyclin dependent kinase inhibitor 2A)
- Chp1 (calcineurin-like EF hand protein 1)
- Cops9 (COP9 signalosome subunit 9)
- Ei24 (etoposide induced 2.4 mRNA)
- Fermt1 (fermitin family member 1)
- Gbp4 (guanylate binding protein 4)
- Hnf4a (hepatic nuclear factor 4, alpha)
- Mdfic (MyoD family inhibitor domain containing)
- Nf1 (neurofibromin 1)
- Nfkbia (nuclear factor of kappa light polypeptide gene enhancer in B cells inhibitor, alpha)
- Pkia (protein kinase inhibitor, alpha)
- Pkig (protein kinase inhibitor, gamma)
- Polr1a (polymerase (RNA) I polypeptide A)
- Rab23 (RAB23, member RAS oncogene family)
- Sirt6 (sirtuin 6)
- Sumo1 (small ubiquitin-like modifier 1)
- Tgs1 (trimethylguanosine synthase 1)
- Ufm1 (ubiquitin-fold modifier 1)
- Ywhab (tyrosine 3-monooxygenase/tryptophan 5-monooxygenase activation protein, beta polypeptide)
- Ywhae (tyrosine 3-monooxygenase/tryptophan 5-monooxygenase activation protein, epsilon polypeptide)
